Phenotype: Pigment incontinence
Species: Homo sapiens
Database: Human Phenotype Ontology gene annotations
Description: A process in which melanosomes (melanin granules) are deposited in the dermis. The dermal melanosomes are observed to be mainly in macrophages. This phenomenon of pigmentary incontinence usually follows an inflammatory process with the basic feature of basal cell damage, such as in lichen planus, lupus erythematosus, Riehl's melanosis, incontinentia pigmenti (Bloch-Sulzberger), and fixed drug eruption. Incontinence of pigment, or dropping off of epidermal melanin into the dermis, frequently produces a clinically recognizable and characteristic slate-gray pigmentation.
Identifier: HP:0034572
Synonyms: Pigmentary incontinence in papillary dermis
Parent terms: is a Abnormal skin pigmentation

Genes with this phenotype in their diseases (1):
- LTV1 (LTV1 ribosome biogenesis factor): inflammatory poikiloderma with hair abnormalities and acral keratoses (OMIM:620199, 1/2)
